Organism: Homo sapiens
Source: Enrichr library GO Biological Process 2026
Set type: genes annotated to a Gene Ontology biological process
Resource: http://www.geneontology.org/

Genes (64):
- ADAM17 (ADAM metallopeptidase domain 17)
- ADAMTS1 (ADAM metallopeptidase with thrombospondin type 1 motif 1)
- AIF1 (allograft inflammatory factor 1)
- AKT1 (AKT serine/threonine kinase 1)
- ANAPC11 (anaphase promoting complex subunit 11)
- ANAPC5 (anaphase promoting complex subunit 5)
- ANAPC7 (anaphase promoting complex subunit 7)
- ANKRD17 (ankyrin repeat domain 17)
- BIRC5 (baculoviral IAP repeat containing 5)
- BRD4 (bromodomain containing 4)
- CCNB1 (cyclin B1)
- CCND1 (cyclin D1)
- CCND2 (cyclin D2)
- CCND3 (cyclin D3)
- CCNE1 (cyclin E1)
- CCNE2 (cyclin E2)
- CDC16 (cell division cycle 16)
- CDC20 (cell division cycle 20)
- CDC23 (cell division cycle 23)
- CDC25A (cell division cycle 25A)
- CDC25B (cell division cycle 25B)
- CDC25C (cell division cycle 25C)
- CDC7 (cell division cycle 7)
- CDK1 (cyclin dependent kinase 1)
- CDK4 (cyclin dependent kinase 4)
- CPAP (centrosome assembly and centriole elongation protein)
- CPSF3 (cleavage and polyadenylation specific factor 3)
- CUL3 (cullin 3)
- DBF4B (DBF4B-CDC7 kinase regulatory subunit)
- DDX3X (DEAD-box helicase 3 X-linked)
- DLGAP5 (DLG associated protein 5)
- DTL (denticleless E3 ubiquitin protein ligase adapter)
- EGFR (epidermal growth factor receptor)
- EIF4G1 (eukaryotic translation initiation factor 4 gamma 1)
- ESPL1 (extra spindle pole bodies like 1, separase)
- FBXO5 (F-box protein 5)
- FGF10 (fibroblast growth factor 10)
- KLHL18 (kelch like family member 18)
- KMT2E (lysine methyltransferase 2E (inactive))
- LSM10 (LSM10, U7 small nuclear RNA associated)
- LSM11 (LSM11, U7 small nuclear RNA associated)
- MBLAC1 (metallo-beta-lactamase domain containing 1)
- NSMCE2 (NSE2 SUMO ligase component of SMC5/6 complex)
- PHOX2B (paired like homeobox 2B)
- PIM1 (Pim-1 proto-oncogene, serine/threonine kinase)
- PLCB1 (phospholipase C beta 1)
- PLK1 (polo like kinase 1)
- RAB11A (RAB11A, member RAS oncogene family)
- RAD51B (RAD51 paralog B)
- RAD51C (RAD51 paralog C)
- RB1 (RB transcriptional corepressor 1)
- RCC2 (regulator of chromosome condensation 2)
- RGCC (regulator of cell cycle)
- RPTOR (regulatory associated protein of MTOR complex 1)
- RRM1 (ribonucleotide reductase catalytic subunit M1)
- RRM2 (ribonucleotide reductase regulatory subunit M2)
- RRM2B (ribonucleotide reductase regulatory TP53 inducible subunit M2B)
- SASS6 (SAS-6 centriolar assembly protein)
- STIL (STIL centriolar assembly protein)
- STOX1 (storkhead box 1)
- TFDP1 (transcription factor Dp-1)
- UBE2C (ubiquitin conjugating enzyme E2 C)
- UBE2E2 (ubiquitin conjugating enzyme E2 E2)
- VPS4B (vacuolar protein sorting 4 homolog B)

Set: Positive Regulation of Mitotic Cell Cycle Phase Transition (GO:1901992)
